Transcription factor: ZNF26 (zinc finger protein 26)
Species: Homo sapiens
Database: ChEA3, Enrichr query co-occurrence library
Content: the 300 genes that most often appear with the factor in gene lists submitted for enrichment analysis

Co-occurring genes (297):
ZNF84, EGR1, COLEC11, NCOA3, ZNF140, SERPINB8, MRPS7, BHLHE40, FEM1C, ZNF10, ZNF605, PDPK1, THBS1, LCOR, ZNF268, ZNF529, HNRNPU, PXDN, DHX8, HHAT, LRIG1, PTBP2, VEGFA, PRNP, JUN,
HOOK2, DDIT3, CLK4, ZNF266, NKTR, GNPDA1, SRCAP, ZNF227, MELTF, ETS1, OGT, PRP4K, DMTF1, MLF2, RBM39, GDF15, ATF3, SRSF7, TRAF3, SRSF1, IFRD1, KHDC4, ZNF12, ZNF121, SRSF10,
BCLAF1, CHD6, STAT1, POLR1B, PKN1, ZNF302, ZNF569, MDM4, CCND1, SLC25A36, DDIT4, PHLDA1, RBM25, IER3, HNRNPA3, ASNS, OSER1, CDK6, DDX55, TRIB1, PNISR, ZNF260, EIF5, ZNF331, ZNF614,
PIGU, TNFAIP3, LUC7L3, FOS, ENC1, NAA16, HMGCS1, ZNF567, ZFP36L1, EPRS1, CEBPG, BIRC3, RERE, RSRC2, NFAT5, CSRNP1, AFF4, BRCA1, ARID4B, BCL6, DUSP4, CITED2, CD44, MCM2, POLR1G,
SGK1, HNRNPH1, PNN, SMAD7, ZNF274, ZNF211, ZNF83, FANCA, NR3C1, MCL1, MXD1, ANKRD11, SLC38A1, DDX21, BTG1, MYC, KLF4, SLC7A5, PITRM1, GFOD1, SOX4, HMGCR, PLK2, LMO7, GOLGA8A,
ZFP36L2, TCF7L2, ZNF562, ZNF337, ZNF700, ZNF263, PUS1, UGCG, TPM1, ZFC3H1, STC2, IRF1, NFIL3, TSC22D1, BRWD1, SMIM29, PMAIP1, ZNF107, ZNF267, RPS6KA5, DDR2, SFPQ, ID3, WARS1, ZNF180,
CDKN1A, NR4A2, TXNIP, CISD2, ZFP36, DLEC1, USP36, GTPBP4, TLE4, ZBTB21, PPP1R15A, RRP15, E2F5, PGF, EIF4A2, ZBTB35, CD55, TTC14, HOOK1, MTF2, MAP4K5, WNK1, POPDC1, TBC1D15, CAND1,
ZNF207, ZNF202, ZNF195, ITM2C, PFKFB3, ZZZ3, NFIB, KMT2C, CHFR, SLC2A3, KLF6, CELSR1, GATD3, TAF1A, ZNF189, ZNF91, ZNF92, AHCTF1, SRSF6, TRIM33, VSIG2, EP400, HNRNPA2B1, TSEN2, TARBP1,
FGFR1, ARID5B, EGR2, CHD1, DUSP12, NEDD4L, ZNF585A, ZNF451, RSRP1, SLC7A11, HNRNPD, TGFBR3, ZCCHC8, TIA1, HSF2, ZNF32, PCMTD2, SERPINE1, PDE4DIP, NR4A3, KNTC1, FOXP1, SMG1, DUSP5, ZNF354A,
ZNF473, RARA, ARHGEF2, ABCA1, ITPR1, CHD9, TACC1, TSC22D3, MSI2, VCAN, IL6ST, DDX17, LARP4, SRRM2, LUC7L, PDCD4, ZNF432, CREBRF, EFNA2, NABP1, MED13L, IRF2BP2, RORA, NAV3, INTS6,
TFRC, ZNF226, ZNF136, CXCR4, PRPF38B, STMN1, EZH2, CEBPZ, SMAD3, E2F6, ELL2, RUNX1, ZNF14, ZNF615, EDRF1, ZNF875, TFAM, TSPYL2, OSBPL3, BAZ2B, PLCB1, TSC22D2, TRMT13, HIPK2, KDM3A,
FOSB, CREBZF, JMJD1C, VEZF1, EIF1, KLF10, CBLB, KLHL24, PHLDB2, PAXBP1, CEMIP2, OGA, ZNF420, CXCL8, ZNF33B, ZNF224, ZNF655, JUNB, ELK4, FUBP1, VPS37B, RBAK
